# dense core granule

Organism: Homo sapiens
Source: Harmonizome dataset GO Cellular Component Annotations 2025
Set type: cellular component
Association: gene-cellular component associations from curated gene annotations
Measurement: association by literature curation

Electron-dense organelle with a granular internal matrix; contains proteins destined to be secreted. (Gene Ontology, GO_0031045)

Genes (19):
SYT5 SYT9 ADAM8 SLC6A9 MYRIP PDYN BAIAP3 SPX KIF1A SYT4 CRHBP NPY CHGA SYT2 SYT8 SLC6A5 ECRG4 SYT1 SYT13

Link: http://amigo.geneontology.org/amigo/term/GO:0031045
